# GOCC_CATALYTIC_COMPLEX

Organism: Mus musculus
Source: MSigDB 2026.2.Mm, GO cellular component

catalytic complex

Members (1962):
Cox6c, Klhl3, Ccdc65, Alkbh8, Ercc8, Mrgbp, Taf2, Tmed10, Slu7, Ndufv3, Ubr4, Pop1, Prkrip1, Isy1, Rbm48, Actr8, Prkaa1, Ndufb11b, Dync1li2, Zfp217, Pdhb, Capn1, Mdn1, Pikfyve, Cand1,
Rnf8, Psmc3, Mto1, Arih1, Gpr88, Ppp1r3e, Rchy1, Traf2, Naa25, Mga, Apc, Plaur, Taf1, Afg2b, Rbfa, Myzap, Cdkn1a, Atp5f1d, Ndufa8, Camk2a, Anapc4, Naa35, Rbm15, Pidd1, Cdc20,
Asb11, Kdm1a, Gtf2h4, Hcfc2, Cdc73, Cox7c, Dna2, Csnk2a1, Msl2, Dynlt1b, Sall1, Ide, Kat2a, Tfpt, Dnah1, Atp5f1e, Naa15, Kbtbd12, Fcna, Coq3, Naa10, Rbmx2, Dmwd, Pop7, Ube4a,
Ncor1, Cbx6, Lsm3, Sepsecs, Pole, Atp6v1g3, Cyba, Hr, Naa50, Hdac6, Klhl21, Pramel20, Pttg1, Atg5, Atad5, Klhl36, Ddb2, Riok1, Psme2, Tbc1d5, mt-Co2, Polr1a, Nepro, Hdac8, Pfkl,
Klhl7, Prkar1a, Mgrn1, Sf3a3, Bcl7b, Psmd4, Ccdc12, Polg, Ring1, Dnal1, Rabggta, Psma6, Atp5pf, Yju2, Ncor2, Znhit1, Rnaseh2c, Actl6b, Sf3b1, Fbxl16, Ascc2, Mbtd1, Bud23, Cradd, Cdk11b,
Kbtbd6, Supv3l1, Mad2l2, Nrip1, Cox8b, Atp6v1b2, Wdfy3, Rnf2, Dcun1d1, Klhl41, Psmd8, Tab2, Psmb3, Sec11c, Tuft1, Pdk1, Syvn1, Cox4i2, Adrm1b, Tpsab1, Psmb6, Xab2, Gtf2f2, Ppwd1, Top3a,
Ctag2l1, Cdk2ap2, Psme1, Clns1a, Ube2s, Fbxo6, Brd8, Wdr4, Klhl23, Klhl2, Neurl2, Naa30, Taf3, Pan2, Drosha, Clp1, Znfx1, Wdr70, Ndufs3, Smarca5, Gnai2, Mtf2, Exosc2, Prmt1, Coq9,
Ctag2l2, Psmd11, Klhl4, mt-Co3, Neu2, Bud31, Gpkow, Klhl29, Tsn, Paf1, Pkm, Cript, Dhdds, Uvrag, Ppp1r3d, Cactin, Prps1, Herpud1, Pramel29, Ubxn6, Cdc20b, Magohb, Hdac1, Depdc5, Atg101,
Fbh1, Ugt2b1, Firrm, Rpp40, Asb12, Pnpt1, Kmt2c, Fbxw8, Erlec1, Pcgf5, Arid1b, Cox7a2, Mphosph6, Elp3, Psmb1, Rragc, Kbtbd3, Syf2, Immp2l, Ost4, Tmem183a, Paxx, Ppil3, Psmb2, Zyg11a,
Ube2e1, Gsk3b, Cul3, Elp2, Prkab2, Gm7324, Elp1, Med23, Dcaf1, Smarcc1, Cul5, Atp6v1g2, Chaer1, Gtf2h5, Ndufa2, Gtpbp1, Kat7, Rad51c, Adat3, Hnrnpr, Prkag1, Ndufa7, Kmt2e, Prkab1, Zfp541,
Taf9, Cdk15, Pparg, Dnah8, Cdk9, E2f6, Pramel22, Kmt2d, Pard6a, Pdss2, Golga7b, Hmgxb4, Fbxw11, Pold1, Ing4, Dnah2, Trmt6, Naa11, Htra2, Phf1, Gnat1, Rab40c, mt-Nd4l, Gnao1, Klhl35,
Pramel46, Myo1c, Pbrm1, Crebbp, Prr3, C3, Itpr1, Sem1, Rabggtb, Dcaf12l2, Ndufa11, Pramel28, Bod1, Fbxo11, Cdk10, Atg3, Setd1b, Exosc9, Arid5b, Psma7, Ostc, Mlec, Tdpoz3, Snrpd1, Wdr18,
Gna15, Ubr1, Rpp30, Rag1, Stk11, Rcor1, Atp6v1c2, Dnah17, Zzz3, Psme3ip1, P3h4, Atp6v0a4, Dpm1, Brca2, Uqcr11, Prpsap2, Rnaseh2b, Cdk17, Cul1, Topors, Dr1, Trnt1, Atp6v0d1, Cox8a, Snrpb,
Klhl24, Camk1g, Ppp3cb, Gmppb, Polr2f, Coq4, Bccip, Phkb, Pomt1, Ube2c, Pafah1b1, Nedd4, Polr1d, Gna14, Rnf7l, Dcps, Prdm8, Rnaseh2a, Mbip, Hdac9, Fxn, Erh, Rtraf, Insr, Med7,
Ccdc103, Dcaf12, Pold2, Phc3, Tada3, Actbl2, Atp5mc2, Nus1, Dnai7, Prorp, Ikbkb, Calm1, Ep400, Rmnd5b, Cdk1, Baz2a, Psenen, Pdk2, Pabpc1, Hnrnpab, Pex1, Prmt5, Dcaf8l, Ccna2, Cul4b,
Kbtbd7, Dnah9, Ipp, Raf1, Csnk2a2, Hnrnpk, Rpl5, Ube4b, Tmem258, Ppp1r12a, Atp5me, Pik3r1, Ino80d, Gmpr, Has3, Alyreffm1, Ess2, Ube2j2, Pan3, Crnkl1, Mcrs1, Sap30l, Armc7, Psmd1, Ercc2,
Prickle1, Baz1b, Ndufv2, Eme1, Asb9, Dpm2, Ivns1abp, Ncf2, Sharpin, Zc3h13, Smg8, Taf7, Cir1, Dpm3, Ndufb5, Snrpg, Epc1, Spopl, Siah1b, Lsm2, Prkag2, Vac14, Hnrnpm, Cfap70, Magoh,
Thumpd3, Uqcrq, Atp5mf, Ago2, Capns2, Snrnp40, Fam8a1, Duoxa1, Ganab, Gng5, Rab3gap1, Amt, Ing3, Ticam1, Phkg2, Rbm22, Cyc1, Gng10, Pafah1b3, Pole4, Sec11a, Cbx7, Atg12, Duoxa2, Rsf1,
Sdhc, Fadd, Trp53bp1, Nvl, Traf6, Zbtb7a, Ier5, Stub1, Arxes1, Las1l, Zfand2b, Thg1l, Kbtbd13, Rmi1, Top6bl, Duox1, Mars1, Cfdp1, Frg1, Prpf19, Dync1i2, Psma1, Atg16l1, Brd4, Polr2b,
Dynlrb2, Pik3cd, Dhx16, Ubxn2b, Gna11, Nkap, Gm20517, Supt20, Rbm15b, Rbbp5, Qrsl1, Ppp4c, Dnah12, Gldc, Pramel51, Acly, Atg13, Acd, Skp1, Ndufs6, Taf7l2, Has1, Cecr2, Fkrp, Ago4,
Taf12, Rnf31, Gnal, Zfand2a, Mta2, Fbxl20, Fbxo44, Gnaz, Wtap, Bcl7a, Fbxo25, Ndufa5, Oog1, Baz1a, Brca1, Fbxl4, BC048507, Fbxl19, Rbm8a, Ccnk, Golga7, Armc8, Fbxo39, Cdk5r1, Nox1,
Trmt11, Senp3, Dnah7a, Cnep1r1, Naa16, Fam98a, Gpihbp1, Ndufs4, Insrr, Wdtc1, Nox3, Ndufs2, Spopfm2, Dync1li1, Rab3gap2, Rnf113a1, Hnrnpa2b1, Usp1, Prkaca, Ndufa6, C4b, Tdpoz1, Ndufa9, Pdha1, Cdk5r2,
Acvr1b, Gnai3, Rmrp, Dcaf7, Mtarc1, Amh, Ppp2r1a, Ercc6, Atxn7, Masp1, Fbxl12, Virma, Pabpc6, Rrm1, Pmpca, Snip1, Polr3b, Dydc2, Kansl1l, Cox8c, Polr1e, Dhx38, Spcs1, Brcc3dc, Tex10,
Sae1, Clpx, Decr1, Suclg2, Kat14, Polr2i, Dctn4, Ins2, Tab3, Gyg1, Gtf2e2, Med11, Psmc2, Klhl20, Hdac4, Rpap1, Usp12, Ndufb9, Mbl2, Gng12, Ncf4, mt-Nd3, Sap130, Gng11, Coq5,
Cdkn1b, Hadhb, Uqcrc2, Snrpe, Ing5, Fem1b, Rnmt, Kcmf1, Pramel31, Psmb4, Elp4, Ppp4r3c1, Skp2, Taf11, Ndufb10, Rbck1, Gng14, Bcl11b, Brap, Ndufa12, Ndufb6, Psen2, Sf3b6, Ppp4r3a, Cop1,
Med13, Psmd6, Idh3g, Gng3, Klhdc3, Cdk14, Ccnd1, Polr3a, Prdm4, Phka1, Eid3, Atp6v1e1, Cbx4, Gnas, Fig4, Polr1f, Bcas2, Ndufab1, Osgep, Dbt, Rnf144b, Dnmt3b, Lrrc58, Ago1, Fbxl22,
Gatc, Pramel53, Skic8, Atf2, Rcor3, Plau, Aph1a, Cks1b, Kdm6b, Gpr37, Gtf2f1, Map3k7, Dmap1, Coq6, Prpf4b, Eme2, Babam2, Hras, Cbll1, Ndufv1, Dis3, Otulin, Fktn, Casp8, Dis3l,
Gclm, Raly, Pank1, Pop4, Sf3b4, Bptf, Pramel30, Gm6993, Pggt1b, Airim, Amhr2, Ppie, Ulk1, Psme3, Jarid2, Spo11, Nolc1, Casp1, Ugt3a1, Cacybp, Dynlt2b, Polr3f, Fcnb, Polr2h, Setd1a,
Polr2a, Mlst8, Cyb5r3, Dnah11, Atp6v0e, Clpp, Axin2, Dcaf15, Eftud2, Chrac1, Cybb, Igf1r, Med6, Ramacl, Ndufs8, Strada, Ppcdc, Zswim8, Mocs2, Gucy1b1, Pfkm, Samd7, Gtf2h2, Ppp3cc, Ezh1,
Supt7l, Rbmx, Mettl4, Rictor, Dkc1, Leo1, Pyurf, Psen1, Ube2v1, Nfrkb, Atp6v0d2, Ccnb2, Trmt112, Nsd1, Kat8, Fbxo8, Lsm7, Fignl1, C2, Ash2l, Med27, Naa20, Prkar1b, Pramel14, Acvr1,
Dnah7c, Ndufa4, Atp6v1h, Dcaf17, Gng2, Ppp4r3b, Acacb, Pramel5, Sdha, Spsb4, Gucy1a2, Taf9b, Camk2d, Phc2, Fbxl17, Bcor, Traf7, Casp2, Med24, Mettl5, Pcgf6, Ing1, Psmd7, Smarcc2, Polr3c,
Ube2v2, Pole2, Fbxl15, Fbxl6, Sirt1, Polr2e, Anapc1, Cbx5, Cfhr4, Nccrp1, Snw1, Sars1, Zdhhc9, Atp6ap2, Eprs1, Wdr26, Tsen2, Psmb9, Dynll1, Pop5, Acvr1c, Klhl28, Piga, Pycr1, Prpf8,
Smg9, Camk2g, Cbx2, Cdk8, Ccnl1, Ceacam2, Polr3d, Pramel26, Ugt2b35, Sesn2, Acvr2a, Tfip11, Ppp2r3d, Rprl3, Prim1, Ppp1cc, Ccnl2, Tbl1xr1, Ripk3, Rnf123, Calm3, Prkra, Ranbp2, Ctr9, Fbxl8,
Ugt1a8, Lsm11, Fam98b, Psmd2, Ncf1, Cdk7, Slc10a2, Ppp1r3a, Dda1, Rhobtb2, Ndufc1, Psmc5, Srrm2, Rbx1, Ube2b, Cul7, Psmb7, Dnah10, Uqcrh, Ankrd9, Pik3c3, Fbxo46, Dnai4, Abat, Yy1,
Ppp2r2c, Thumpd2, Actr6, Tep1, Ddb1, Klhl25, Luzp1, Bckdhb, Scly, Pex10, Ppp4r4, Ago3, Rpp14, Nek10, Prkci, Pard3, Ugt2b36, Casp3, Klhl40, Enc1, Psmc4, Polr2d, Smarca4, Fbxo31, Cyb5b,
Nck1, Atp5f1a, Atg5lrt, Farsa, Smc5, Aimp2, Ccna1, Qtrt2, Atg14, Msh5, Sf3b3, Zswim4, Ccnf, Anapc15, Pigv, Atp6v1b1, Ppp1r3c, Cdk16, F3, Gnb3, Helq, Eno2, Gngt1, Epop, Rfc4,
Ndufa10, Zer1, Rpn2, Rcor2, Ubr2, Faf1, Atp5f1b, Capns1, Psmc1, Uqcr10, Dad1, Dbf4, Ascc3, Kdm2b, Tex24, Hdac5, Pramel12, Ezh2, Ppp1ca, Acvr2b, Pramel11, Hsd17b8, Atp6v0a2, mt-Nd1, Sap18,
Prkcsh, Elp6, Psmd5, Mta1, Spaar, Atp5f1c, Fnta, Sin3b, Brd8dc, Gna12, Pramel33, Ogdh, Psmd9, Klhl6, Elob, Uxs1, Ndufb3, Paxip1, Capn2, Proc, Ccnh, Uty, Rbbp4, Pccb, Trp53rkb,
Cdk5rap3, Hdac10, Ppp2r3a, Fbxo24, Prkacb, Psmb8, Pramel16, Gnb1, Taf13, Dynlt3, Atp5mk, Hdac2, Ndufa3, Prkar2a, Dpf3, Yeats4, Pold4, Fbxo45, Ccdc115, Pfkfb3, Tgfb3, Fbxo3, Masp2, Cox7a2l, Rpp38,
Phkg1, Camk2b, Dcaf4, Ddx23, Aimp1, Plaa, Cul9, Wdr82, Megf8, Pigx, Ext1, Chuk, Mtor, Dnmt3a, Fem1al, Ugt1a7c, Atp6ap1, Duox2, Prps1l3, Asb17, Tdpoz2, Pcgf3, Ilvbl, Cinp, Gnptab,
Epc2, Eno4, Slx4, Vps4b, Anapc7, Dydc1, Fap, Phc1, Noxo1, Det1, Pramel24, Ddx41, Elac2, Kmt2a, Cdc16, Pramel1, Arid4b, Os9, Ccnd3, Psmd12, Erc1, Fbxo15, Calm2, Ascc1, Ptpa,
Qprt, Ppp1r15a, Ppp4r3c2, Cox7b, Gclc, Polr2m, Hsd17b12, Bckdk, Pik3r5, Btrc, 9630013A20Rik, Dgcr8, Nfs1, Gnai1, Rmi2, Sgf29, Alg13, Prkn, Lig4, Fbxo32, Syncrip, Pdcd6, Tada1, Alg14, Nsmce4a,
Psma8, Lig3, Elp5, Fbxl13, Rmnd5a, Dcaf5, Smg1, Wdr77, Mras, Arid2, Kctd13, Dph1, Nop10, P4ha2, Tada2a, Morf4l1, Cdk2, Ccno, Bicral, Cdk19, Becn2, Pigs, Zyg11b, Atp6v0b, Magt1,
Ext2, Nscme3l, Ddx21, Nat10, Setd5, mt-Nd5, Polg2, Cdc5l, Eno3, Srsf1, Cox6a2, Polr2c, Cdc40, Sdhd, Ppp3r2, Gnaq, F7, Sf3b5, Jade2, Gatad2a, Bacc1, Cdk4, Usp22, Casp7, Gm42742,
Wdr20rt, Kdm6a, Terc, Lage3, Dync1i1, Idh3b, Vhl, Cyren, Ppp2r5b, Pramel41, Ppcs, AI597479, Ugt1a9, Ndufb2, Trex1, Ddost, Gsk3a, Dnai1, Msh4, Brd9, Ss18l1, Ndufs5, Gnat3, Taf7l, Rnf144a,
Cdc23, Ube3d, Rnf7, Fbxl7, Dhx35, Eif4a3, Hspb1, Pramel35, Pex6, mt-Co1, Psmb11, Smg5, Uqcrb, Snrpa1, Kat6b, Cat, Brcc3, Trmt10c, Pfkfb1, Ppp2r5d, Exosc5, Dclre1c, Nol9, Dynlt4, Polrmt,
Mrps36, Tsen34, Ppp2ca, Ranbp10, Msl3l2, U2af1, Tpr, Pias4, Ranbp9, Gtf2a1l, Dlat, Tbp, Rpph1, Snrpd2, Rnf113a2, Pramel40, Snrpn, Itch, Dcaf8, Polr2j, Dcaf12l1, Pramel19, Ndufc2, Prpf6, Fancd2,
Gng8, Gpaa1, Aebp2, Hsd17b10, Csnk2b, Klhl1, Ankrd28, Grhpr, Ss18, Tpsb2, Ypel5, Stradb, Rere, Ugt3a2, Atxn7l3, Rbm44, Dnah6, Psmd14, Anp32e, Kin, Cox10, Ptges3, Ppil2, Ppp2r5c, Spcs3,
Dpf2, Fzr1, P4hb, Klhl22, Lztr1, Pik3r2, Pcmtd1, Gnat2, Brd1, Prpf31, Ino80c, Cfh, Naa38, Pigm, Rnasek, Nudcd3, Tmem199, Iscu, Dync2i1, N6amt1, Pramel47, Med10, Casp9, Gtf2a2, Aqr,
Pik3r4, Rb1cc1, Fbxl21, Polr2k, Keap1, Brms1l, Pigh, mt-Atp6, Dnah14, Samd11, mt-Nd4, Rfc1, Papss1, Smarcd2, Psmd10, Klhl30, Pcna, Kars1, Ccnjl, Pramel13, Gtf2b, Uchl5, Anapc10, Dek, Hcfc1,
Phf5a, Cox7a1, Rragb, Dcaf10, Atp6v0a1, Tsen54, Dtl, Yeats2, Med18, Csnk1a1, Ccne1, Wrap53, Kansl2, Asb7, Ubr3, Pole3, Nkd1, Pdha2, Prkar2b, Xrcc5, Smarca1, Polr1b, Phf12, Pex2, Msl1,
Ubxn2a, Ppp1r15b, Anapc11, Acp3, Exosc3, Socs2, Pramel45, Gtf2a1, Armc5, Anapc16, Eny2, Rnf168, Cdk2ap1, Pex12, Cox5b, Afg2a, Cxxc1, Taf4b, Plrg1, Chm, Klhl10, Rbm47, Vcp, Sinhcaf, Sf3a2,
Fbxo9, Klhl26, Ormdl3, Alyref, Prkag3, Polr3h, Chd4, Fbxw5, Dcaf6, Dnai2, mt-Nd6, Nsmce2, Fem1c, Sptssb, Rnf14, Ppp2r2b, Ugt2b5, Kansl3, Dnah3, Ccnj, Med30, Pik3cg, Lrrc75a, Mkln1, Tgfb1,
Gnptg, Gon4l, Med21, Asb14, Ndufaf2, Eno1, Hnrnpa1, Rangap1, Ino80e, Tox4, Ube2i, Myod1, Phf10, Cox15, Dnhd1, Lars1, Satb2, Atp5po, Fbxl14, Disc1, Gatad2b, Palb2, Wdr83, Klhl15, Cox7b2,
Mettl1, Cdc7, Tdpoz8, Sf3a1, Zfp335, Pik3cb, Anapc5, Xrcc6, Afg3l2, Ppil1, Top2a, Trerf1, Pola2, Dynlrb1, Iars1, Erap1, Spsb1, Noxa1, Gys1, Rpn1, Ugt2b37, Cox6b2, Dmac2, Men1, Crbn,
Prkdc, Pnn, Spop, Wdr74, Fbxo17, Ddx1, Tarbp2, Cwc27, Idh3a, Asb4, Gng4, Pigu, Dld, Rac1, Gmpr2, Smarcd1, Plod1, Rpp21, Brpf3, Dnah7b, Klhdc1, Phf2, Med31, Polr2g, Mccc2,
Polr1c, Asb16, Cflar, Immp1l, Klhl12, Atp6v1c1, Gngt2, Brpf1, Gng5c, Dcaf13, Dcaf11, Sucla2, Actl6a, Exosc1, Sptlc1, Tcirg1, Ruvbl2, Vps72, Phf19, Gan, Tert, Taf4, Hint1, Pmpcb, Socs7,
Akap14, Dapk1, Sap30, Med1, Fasn, Kat2b, Alyreffm3, Klhl17, Mus81, P4ha3, Asb18, Kctd10, Psmd3, Ppp4r2, Dpy30, Cdk12, Dnah5, Ercc3, Pigk, Bard1, Ndufs1, Dact1, Cfi, Ripk1, F10,
Arid1a, Actr5, Ppp1r3b, Rab40b, Uqcrfs1, Mccc1, Amfr, Jade1, Cdc27, Ldha, Uba2, Ctdnep1, Rbbp7, Acte1, Gmppa, Crcp, Dynll2, Gar1, Med17, Anapc13, Fbxl5, Klhl18, Cdkn2d, Coq7, Zswim5,
Jade3, Stt3b, Ndufb4, Tprkb, Sf3b2, Mat2b, Gnl3l, Klhl32, Ep300, Kansl1, Mat1a, Rars1, Dnajb2, Wdr48, Ndufb1, Atp5pb, Pik3r3, Fbxo2, Rnf20, Akap5, Dicer1, Zswim6, Mybbp1a, Aph1b, Gucy1a1,
Atm, Thbd, Sos1, Trpc4ap, Ppp2r5e, Tdpoz4, Nsfl1c, Pold3, Srcap, Pramel42, Dhx8, Map3k5, Zbtb8os, Pafah1b2, Taf5l, Pycard, Rtf1, Elobl, Smarca2, Trmt61a, Asb1, Nhej1, Pramel43, Smarce1, Arid4a,
Ramac, Actg1, Dnmt3l, Fbxl3, Pigt, Gnmt, Mir27a, Usp25, Smg6, Arih2, Hdac11, Pramel15, Ugt2b38, Sin3a, Taf10, Trim40, Mib2, Adrm1, Ubqln4, Kbtbd8, Fbxo42, A1cf, Ube2a, Nsmce3, Ikbkg,
Ppp1r10, Rev3l, Rnf19a, Cul2, Cox6b1, Brms1, Ccne2, Casc3, Fbxw4, Usp47, Siah1a, Chml, Chd8, Phf20l1, Bmi1, Abhd11, Ruvbl1, Cdc26, Fam32a, Trrap, Ndufa13, Oog2, Psmd13, Sdhb, Med8,
Snrpb2, Pramel25, Tgfbr2, Atp6v0e2, 2700062C07Rik, Ankib1, Kras, Hdac7, Rpp25l, Usp46, Ccnd2, Elovl6, Klhl38, Becn1, Ino80, Mnat1, Lrrc41, Gnb2, Glmn, Brd7, Fbxo27, Hmga1, Dph2, Hexa, Fbxo7,
Cwc22rt3, Lpl, mt-Nd2, Tet1, Rragd, Kctd17, Bicra, Gcsh, Gna13, Dlst, Psma5, Atp5mc1, Pklr, Atp6v1f, Mier1, Bcl11a, Gatb, Tbl1x, Qars1, Eed, Mir28a, Pramel38, Fem1a, Klhl13, C1d,
Ppp2r5a, Med12, Nsmce1, Stt3a, Exosc4, Katna1, Ppp1r3f, Afg3l1, Prpsap1, mt-Atp8, Ppp1r3g, Mettl6, Pfkp, Pex26, Sptlc2, Pigyl, Trim37, Rnf217, Snrpd3, Commd1, Ube2n, F2, Tcea1, Msl3, Psme4,
Polr3e, Adat2, Ccng2, Farsb, Taf8, Klhdc10, Appbp2, Dnai3, Pcca, Cdc5lrt9, Bckdha, Ugt1a1, Dnttip1, Lyrm4, Ormdl2, Mat2a, Rpp25, Cdk13, Pigp, Klhl9, Ccnb1, Cdc5lrt8, Cox6a1, Mta3, Smcr8,
Mtrex, Aurkaip1, Cnppd1, Pdhx, Phka2, Meaf6, Pramel21, Fbxo4, Smarcb1, Rb1, Snrpf, Prkx, Psmb10, Kctd5, Cbr4, Nrbf2, Atp5mj, Gtf2h3, C4a, Arxes2, Ccng1, Rad18, Klhl8, Polr1g, Cwc22,
Dnal4, Rnf11, Pramel32, Atp5pd, Ndufb11, Trim63, Actb, Ndufb7, Ndufb8, Pnkp, Phf20, Ppp2r2a, Mapkap1, Gtf2h1, Gnb4, Irs1, Ctu1, Rac2, Taf5, Casp6, Cab39, Cdk5, Taf6l, Tada2b, Atp6v1e2,
Scnm1, Carhsp1, Nhp2, Phf21a, Dynlt5, Ccnq, Ccin, Polr3g, Dars1, Apobec1, Ddrgk1, Pelp1, Atp5mc3, Eif4a3l2, Morf4l2, Cwc25, Sptlc3, Trim27, Wdr20, Nme8, Gng13, Vps4a, Zcchc8, Max, Bud13,
Ccny, Smg7, Dhtkd1, Maea, Pcgf2, Ambra1, Srrm1, Klhdc2, Qtrt1, Suz12, Chd5, Trim21, Exosc6, Odad1, Chd3, Pramel18, C9orf72, Ldhb, Hnrnpu, Axin1, Cul4a, Krtcap2, Hnrnpc, Psmc6, Atp6v0c,
F11, Apc2, Fbxl9, Ccnc, Rnf19b, Exosc10, Ins1, Has2, Abtb1, Rrm2b, Hexb, Mier2, Derl1, Pik3ca, Rxylt1, Hadha, Pomt2, Hnrnph1, Psmb5, Ppp4r1, Cblc, Bod1l, Klhl11, Kat6a, Suclg1,
Atp6ap1l, Nox4, Exosc7, Atp6v1a, Eif4a3l1, Ogt, Amn1, Mbd3l1, Mbd1, Rtcb, Dctn1, Snx4, Shoc2, Ppp2cb, Tusc3, Rnf40, Cdk6, Xrcc4, Rad51, Coprs, Fbxo22, Hnrnpf, Spg7, Ccnb3, Gnb5,
Pik3r6, Ppp1cb, Fam98c, Atg16l2, Fbxl2, Kmt2b, Mecom, Hdac3, Dpf1, Gid4, Atp5mg, Kctd2, Snrnp200, Tsen15, Mbd2, Prim2, Eef1e1, Tgfbr1, Ctnnbip1, Ddx5, Fanci, mt-Cytb, Lrr1, Spcs2, Gng7,
Ormdl1, Ppp2r1b, Ncstn, Ppp2r2d, Cbx8, Ndufs7, Pramel44, Pigc, Mbd3, Asb2, Dynlt2a1, Cks2, Psma3, Ubac1, Ino80b, Dyrk2, Tab1, Pramel23, Taf6, Fbxw7, Gpatch1, Ppil4, Smurf2, Prps2, Mideas,
Pola1, Oog3, Gon7, Prkaa2, Dync2i2, Polr2l, Pcgf1, Dync1h1, Pramel7, Ppp3ca, Gid8, Tifa, Rprl2, Ccni, Spopfm3, Rraga, Ncoa6, Psma4, Polr1h, Sel1l, Psma2, Dync2li1, Uqcrc1, Tbpl1, Rbmxl1,
Mettl3, Ccnt1, Anapc2, Ctnnb1, Cox4i1, Cdk18, Ufl1, Gtf2e1, Klhl42, Ndufa1, Mettl14, Fntb, Polr3k, Hpse, Atp6v1g1, Hnrnpa3, Kbtbd2, Pdss1, Usp7, Smarcd3, Drc1, Ing2, Ccnt2, Aph1c, Polr3gl,
Smc6, Rrm2, Tsnax, Alyref2, Eloc, Spsb2, Rptor, Cwc15, Spsb3, Cox5a, Fbxo48, Kat5, Ppp3r1, Exosc8, Pigq, Mettl15, Tnfaip1, P4ha1, Dhx9, Dync2h1, Wdr5, Tdpoz5, Atp6v1d, Espl1, Pef1,
Txnrd1, Bcl7c, P3h3, Suds3, Naa12, Pfkfb2, Blm, Gtpbp3, Supt3, Ube2j1, Sptssa, Sart1

Exact source: GO:1902494
